# Yy1 (YY1 transcription factor)

Organism: Mus musculus
Source: ChIP-Atlas target genes
Method: ChIP-seq peaks within 1 kb of the transcription start site, averaged over public experiments; at most 1,000 genes are listed

Genes ranked by mean peak score (1000):
Usp31, Cdk5rap2, Prkcsh, Odad3, Spink10, Fbxo38, Txndc15, Lemd2, Ccdc124, Hacd2, Prpsap1, Slmap, Slx4ip, Mkks, Creld2, Alg12, Psmb5, Kat7, Farsa, Ndufb5, Mrpl47, Tomm40l, Apoa2, Knstrn, Tor1a,
Zfp672, Uqcrh, Lrrc41, Sh3bp5l, Szrd1, Aars2, Rcc1l, Rrm1, Exosc2, Psmd7, Cradd, Dars2, Cpeb4, A430005L14Rik, Gtf3c6, N4bp1, Deptor, Trappc2b, Vps35l, Caml, Tpgs1, Oxa1l, Supt5, Daxx, Coq9,
Ciapin1, Ech1, Ndrg3, Ncdn, AU040320, Dync2i2, Naa60, Zzef1, Cyb5d2, Exoc7, Ptpa, Crat, Map2k5, Morf4l1, Sdf4, B3galt6, Chtop, Prepl, Camkmt, Cep350, Cuedc2, Taf5, Pcif1, Septin7, Tmem131,
Ate1, Zbtb17, Txnl4b, Dhx38, Nup35, Wdr75, Bloc1s5, Srek1, Rcan1, Pnisr, Dedd, Ndufs2, Tssk6, Ndufa13, Napepld, Mcmbp, Ufc1, Ccdc174, Nr3c1, Nagpa, Shld1, Zc3hc1, Tmed10, Actr8, Zfp882,
Slc25a44, Osbpl11, Cxxc1, Tmem101, Tango6, Utp20, Usf1, Mettl3, Narf, Wdr46, Pfdn6, Tbc1d14, Khdc4, AW209491, Eral1, BC052040, Rpa2, Ubiad1, Use1, Cnnm2, Nars1, Ptrhd1, Cenpo, Ptma, Metap1d,
Usp21, Ccdc25, Chfr, Scyl3, Tmem94, Sumf1, Nelfa, Ccdc142, Sirt2, Nfkbib, Snrnp35, Mrps15, Mff, Prr14, Slc39a9, Erh, Mrps18a, Fam204a, Zc3h11a, Zbed6, Zfp524, Fiz1, Acp2, Wdr18, Slc25a26,
B4galt3, Pagr1a, Cox10, Pex7, Zc3h6, Ap1g1, Racgap1, Wbp1l, Gpatch3, Thap1, Ptcd2, Mrps27, Phb2, Emg1, Rab7, Ttll11, Ttc17, Ipo8, Mtx1, Lars2, Med24, Tm9sf4, Ccdc167, Tsc1, Ankrd37,
Zfp740, Pik3c3, Cdc45, Shoc2, Bbip1, Ndc80, Zfp207, Ppp1r12b, Mrpl45, Zbtb40, Yy1, Fam193b, Dnlz, Timm44, Slc5a6, Atraid, Zfp689, Cln3, Rpl34-ps1, Rpl34, Exd2, Miga1, Aip, Hmgxb4, Taf6,
Cnpy4, Zfp617, Hspbp1, Ndufs7, Mrps7, Gga3, Map1lc3b, Lyrm7, Katnb1, Sars2, Mrps12, Nfe2l1, Mtx3, Ywhae, Cstf2t, Tepsin, Ndufaf8, Mrps11, Mrpl46, Dnajc7, Zcchc4, Hemk2, Lyrm4, Fars2, Wiz,
Gatb, Sec23b, Nmt1, Ttc16, Ptrh1, Rrp15, Zbtb11, Mrpl35, Rptor, Ippk, Ube2g1, Mrpl11, Spg11, Eif4g2, Mpc2, Dcaf6, Tyw3, Cryz, Pcbp1, Fbxl18, Rpap1, Rnf26, Znhit1, Plod3, Ndufa2,
Ik, Mrps10, Fig4, Ak9, Rpf2, Tmem17, Dpagt1, Ehd3, Phf5a, Aco2, Mettl16, Slc39a7, Rxrb, Tab1, Imp4, Vma22, Knl1, Rbm19, Cep250, Uqcc2, Ube3b, Kctd10, Ube2j2, Tab3, C9orf72,
Sfswap, Mrps9, Tmem80, Deaf1, Vps33a, N4bp2l2, Smyd5, Zfp747l1, Ube2l3, Tra2b, Ap2b1, Cops6, Vps11, Gadd45gip1, Prorp, Eef1ece2, Eef1akmt4, Alg3, Rapgef1, Crk, Otub1, Oaz1, Nudcd3, Kdm3a, Pnpla6,
Zfp37, Rps27rt, Rab13, Ttc27, Taf8, Med25, Kptn, Tmem217, Tbc1d22b, Skap2, Tbc1d17, Akt1s1, Zfp143, Ndufb1, Cpsf2, Zzz3, Med1, Tia1, Ndufa6, Gba1, Heatr6, Pdss2, Fam162a, Mix23, Mrpl37,
Cyb5rl, Necap1, Ap3d1, Prmt5, Mtf2, Psmc5, Ftsj3, Rpain, Mrpl1, Ndufc1, Mrpl9, Slc17a5, Gosr1, Dmac2, Galc, Fpgs, Taf3, Ubn2, Atg14, Kat8, Nob1, Mrpl21, Ighmbp2, Smim30, Pigk,
Wdr48, Lman1, Epc1, Trit1, Arnt, Nsfl1c, Thap3, Rbx1, Scfd1, Nfyc, Rbm8a, Mmadhc, Zfp696, Mettl2, Armc5, Mrpl27, Eme1, Rexo1, Sugp1, Mau2, Naca, Rabl6, Wipf2, Mrps30, Tax1bp3,
Emc6, Trmt1, Zcchc10, Get1, Tmed9, Ndufa9, Eci1, Ptbp1, Abhd10, Qrsl1, Zfp747, Qrich1, Prkar1b, Dnaaf5, Srek1ip1, Cwc27, Snx5, Mgme1, Tmem11, Srsf3, Ppp1r15b, Pfdn1, Git2, Wdr77, Atp5pb,
Hnrnpm, Zfp764l1, Hexim2, Tsnaxip1, Ranbp10, Ppp1r7, Pask, Rab3gap1, Anapc10, Abce1, Dohh, Nup188, Dolk, Dnajc30, Bud23, Gpr137, Bad, Mrps14, Gpatch4, Dctn4, Lrrc8a, Ubxn11, Rsrc2, Kntc1, Dhps,
Uba52, Nbas, Pcnt, Mark3, Dhx30, Alg1, Kat6a, Tyw2, Fancl, Mto1, Rab1a, Mrpl19, Spef1, Rbm12, Cpne1, Cep43, Uqcrc1, Bcl2l13, Mcm5, Alg8, Top3a, Smcr8, Rnf169, Hnrnpul1, Mettl23,
Smim11, Hsf1, Bop1, Sphk2, Anapc1, Mettl22, Sarnp, Ormdl2, Pfdn4, Rad23a, Faf2, Rpl23a, Gabpb2, Pick1, Septin2, Hdlbp, Ahcyl1, Abl2, Prmt7, Mrps35, Afg1l, Mrpl38, Psmb7, Wbp11, BC049715,
Sf3b3, Cog4, Washc4, Rpl35a, Iqcg, Trip12, Fbxo36, Stk11, Ddx47, Rpl13a, Pelp1, Spryd4, Ppp4r3a, Zfp507, Kpna6, Tial1, Tcp11l1, Mdh1b, Fastkd2, Adk, Rpusd4, Sir2l1, Ptcd3, Polr1a, Pnrc2,
Pafah1b1, Gpn1, Wdr53, Fbxo45, Eif3e, Puf60, Iws1, Atp6v0c, Cacybp, Ciao3, Psmb1, Lrguk, Serp1, Eif2a, Ccdc117, Osbpl9, Mkln1, Srcap, Srp68, Ppp4r3b, Zfx, Arf1, Cnot3, Pdcd2l, Rab30,
Apc, Tyw5, Maip1, Zfp182, Ociad1, Raf1, Tcf4, Zfp961, Mospd3, Smdt1, Spag7, Ccnl2, Bnip1, Nup50, Hnrnpd, Pprc1, Timm50, Zfp784, Haus1, Atp5f1a, Ndufaf2, Zfyve26, Rad51b, Mettl25, Ccdc59,
Mfn1, Wdr20, Gid4, Zfp563, Cdkal1, Lin9, Clk4, BC049762, Fam219b, Eif4a1, Mydgf, Wdr43, Serbp1, Unc119b, Brpf3, Atp13a1, Map3k4, Tmem87b, Commd9, Ppp1r21, Tm2d1, Kmt5b, Rbm15, Vac14, Exosc10,
Fem1a, Pex19, Mpdu1, Snw1, Cstf1, Aurka, Zfp866, Ikzf5, Acadsb, Pfdn2, Nit1, Rab14, Sdhb, Trmo, Rpl7l1, Kansl2, Zfp715, Atxn7l2, Tzmp1, Fmc1, Chchd1, Sass6, Zfp764, Topors, Elp5,
Ctdnep1, Slc68a1, Atg4d, Trp53, Wrap53, Eif4b, Uhmk1, Dnajc8, Atp5if1, Slc39a11, Cog1, Abraxas2, Trir, Ppp1r8, Ccdc12, Med13, Xpo6, Urm1, Gnpat, Fsaf1, Sf3a1, Ccdc157, Ndufb8, Bscl2, Aftph,
Raver1, Vps16, Pced1a, Clpb, Zfp638, Ube4b, Rer1, Morn1, Rufy1, Prpf8, Dnaja3, Atp7b, Alg11, Ist1, U2surp, Rala, Ganab, Psmb6, Actr3, Pcgf1, Ndufs4, Sec62, Dcaf15, Smim10l1, Lmtk2,
Rpf1, Smg5, Ggnbp1, Smg8, Zfp830, Cct6b, Sf3b2, Mrm3, Glod4, Tatdn3, Nsl1, Hps5, Gtf2h1, Plpbp, Etaa1, Setd3, Ccnk, Rab22a, Cipc, Dync1li2, Map1s, Lman2l, Htt, Gtf2h3, Eif2b1,
Dcp1b, Hic2, Slc72a1, Ccdc43, Smc3, Ranbp3, Jtb, Vps50, Ccm2, Pla2g6, Pank4, Tbrg4, Ppt1, Mrps28, Arid4a, Fam98a, Wars2, Wdr33, Gpatch8, Pex14, Mrpl58, Spns1, Eef1e1, Npc2, Isca2,
Pigu, Rbm5, Slirp, Nrp, Alkbh1, Pias4, Tjap1, Kdm2a, Cox20, Maml1, Paf1, Med29, Cspp1, Cops5, Ppie, Oard1, Nfya, Rnf40, Cfap119, Nsrp1, Exoc4, Fbxl19, Vma12, Poldip2, Prrc2c,
Rsbn1l, C2cd5, Gdi1, Capza1, Tmem126b, Naa15, Atp5mf, Rbsn, Pym1, Tti1, Rprd1b, Ensa, Manf, Xrra1, Spcs2, Srsf2, Mfsd11, Thap4, Atg4b, Tcerg1, Chchd6, Sppl2b, Lsm7, Ilf3, Mynn,
Polb, Fastk, Ppp2r2a, Elob, Atp5po, Ipo9, Nup205, Gigyf2, Son, Gart, Cnot1, Ccnt2, Rabl3, Gtf2e1, Morc3, Med28, Micu2, Rbm25, Uqcrb, Ramacl, Uba3, Phf8, Drc8, Crkl, Sbno2,
Rad21, Kif20a, Brd8, Acin1, Nrde2, Glg1, Tra2a, Bltp3b, Ppp1r3f, Samm50, Lrch3, Ube3c, Polr3d, Sugp2, Armc6, Zc3h4, Mphosph6, Preb, Arhgap19, Lonp1, Catsperd, Zfp472, Wsb1, Gtf3c5, Ndufs8,
Coq5, Gpr155, Ncbp3, Sf3b1, Kif5b, Zfc3h1, Thap2, Rnf220, Cox8a, Rlf, Dot1l, Ccdc186, Zcchc8, Trip11, Babam1, Mfn2, Dnajc13, Hbs1l, Nisch, Rhbdd3, Ewsr1, Get3, Wasf2, Slc61a1, Cyhr1,
Rpl18a, Rab28, Qtrt1, Srsf5, Casd1, Nasp, Lsm12, Rbm26, Tomm22, Pole4, Zdhhc17, Pccb, Uspl1, Ddx39b, 1700123O20Rik, Sart3, Prrc2a, Erdr1x, Snx13, Slc18a1, Atp6v1b2, Sucla2, Hnrnpa2b1, Tmem59, Tceanc2,
Naa16, Rundc1, Ptges3l, Ncaph2, Lmf2, Sin3b, Kdm5c, Ubap1, Zfp868, Ddx23, Fuz, Atp5mc2, Cnot2, Arcn1, Sec16a, Qsox2, Rab6a, 9530068E07Rik, Mettl9, Rbm3, Ing4, Lemd3, Tpgs2, AW554918, Htatsf1,
Iscu, Eif3f, Atl2, Intu, Tmem214, Cirbp, Tbc1d2, Rpl12, Lrsam1, Spc24, Sfpq, Noxo1, Gfer, Syf2, Gpr107, Rbm48, Pex1, Srsf1, Prpf38b, Adnp, Rpp30, Ushbp1, Zfp661, Mrps5, Srebf2,
Timm22, Ndufs3, Kbtbd4, Srp72, Pou2f1, Yod1, Eif2b5, Armc8, Csnk1a1, Immp1l, Elp4, Zc3h18, Pigt, Ergic2, Psmd11, Ino80b, Ppp6r3, Ip6k1, Nus1, Atp5f1e, Ell, Tcp1, Mrpl18, Coa3, Cntd1,
Fxr1, Zfp952, Kidins220, Pias1, Tubgcp3, Tnrc6b, Zfp128, Dlg1, Sp1, Trappc2l, Galns, Fbxo21, Gpbp1, Desi2, Tagap1, Xkr6, Fus, Hspa9, Trip4, Luc7l, Ubn1, Glyr1, Esco1, Arhgdia, Rpl30,
Rab1b, Ddx17, Exosc8, Alg5, Hnrnpc, Klhdc8b, Ccdc71, Zfp260, Xpo4, Scaf8, Rictor, Chrac1, Rnf44, Mrpl42, Eif5, Mrpl52, Mrpl36, Lin7c, Dnajc11, Npm1, Mthfr, Clcn6, Strn4, Fkrp, Pip4k2b,
Arfgap2, Actr3b, Prdm10, Pak4, Polr2m, Mtch2, Nol11, Mrpl54, Med27, Fbxo28, Dennd4a, Dgcr2, Cdc23, Ints9, Hmbox1, Celsr3, Ankrd13c, Nelfb, Cntrl, Kat5, Sdhc, Mpz, Zmat2, Csde1, Pin1
